negative regulation of neutrophil differentiation
Sus scrofa, Gene Ontology annotations

Any process that stops, prevents, or reduces the frequency, rate or extent of neutrophil differentiation.

Identifier: GO:0045659
Synonyms: down regulation of neutrophil differentiation; down-regulation of neutrophil differentiation; downregulation of neutrophil differentiation
Parent terms: is a negative regulation of granulocyte differentiation; is a regulation of neutrophil differentiation
Regulates: negatively regulates neutrophil differentiation
Aspect: biological process
Evidence codes: IBA biological aspect of ancestor; IEA electronic annotation

Genes annotated directly (2):
- TRIB1 (tribbles pseudokinase 1): involved in, IEA
- INPP5D (inositol polyphosphate-5-phosphatase D): involved in, IBA
